Set: Small_Intestine-intestinal enteroendocrine cell
Species: Homo sapiens
Database: Harmonizome dataset Tabula Sapiens Gene-Cell Associations
Description: intestinal enteroendocrine cell from small intestine associated with CL_1001516 (Tabula Sapiens)
Set type: cell type
Association: gene-cell type associations by differential expression of gene across cell types
Measurement: gene expression by RNA-seq

Genes (100):
GHRL, GAST, CHGA, NTS, CHGB, FEV, ONECUT3, TPH1, INSM1, DIRAS3, LCN15, RIMBP2, UCN3, NKX6-3, BTBD17, RFX6, SLC26A7, KCNJ6, CACNA1A, PCSK1N, SCG5, STXBP5L, ADGRG4, NKX2-2, CRYBA2,
PCSK1, SSTR1, SVOP, RPRML, CALY, MBOAT4, CELF3, NEUROD1, SCGN, SYT4, RAB3C, RET, SLC18A1, PRLHR, TDRD9, GFRA3, HEPACAM2, REG4, VGF, SLC29A4, GSG1L, RGS4, CPLX2, C1QL1, ABCC8,
ST18, PCLO, SYT5, GABRB3, CDHR3, SPTBN4, MCOLN3, RAB3B, PPM1E, SYP, GUCY2C, CELF4, VWA5B2, RUNDC3A, ADCY2, SSTR2, TM4SF5, AANAT, CHRNA5, KCNB2, KCNJ3, CDK5R2, PCSK2, PYY, MT1B,
NR0B2, STX1A, LY6H, GNG4, GCH1, UNC13A, MT1G, PTPRN, MGAM, TMEM86B, ASIC5, MAPK8IP2, SST, SEZ6, TDO2, KIF19, SYT7, ONECUT2, SPRN, C8G, ST8SIA5, RAP1GAP2, ABCB10, SMIM24, RAB26
